Organism: Macaca mulatta
Source: Gene Ontology annotations
Aspect: biological process
Evidence codes: IBA biological aspect of ancestor; IEA electronic annotation

Genes annotated directly (3):
- CCNB1 (cyclin B1): involved in, IEA
- RCC2 (regulator of chromosome condensation 2): involved in, IBA; IEA
- SIRT2 (sirtuin 2): involved in, IEA

Further genes annotated to more specific terms (5):
KAT2B, AURKB, BECN1, HNRNPU, KAT5

GO term: positive regulation of attachment of spindle microtubules to kinetochore
Any process that activates or increases the frequency, rate or extent of the attachment of spindle microtubules to the kinetochore.
Identifier: GO:0051987
Synonyms: up regulation of attachment of spindle microtubules to kinetochore; up-regulation of attachment of spindle microtubules to kinetochore; upregulation of attachment of spindle microtubules to kinetochore
Parent terms: is a positive regulation of chromosome segregation; is a regulation of attachment of spindle microtubules to kinetochore
Regulates: positively regulates attachment of spindle microtubules to kinetochore
Child terms with annotated genes: positive regulation of attachment of mitotic spindle microtubules to kinetochore (5)
